Organism: Homo sapiens
Source: Probes & Drugs

Targets (9):
- AMPC: biochemical pActivity 6.44
- FAAH (fatty acid amide hydrolase): biochemical pActivity 6.48
- HSD17B10 (hydroxysteroid 17-beta dehydrogenase 10): biochemical pActivity 4.5
- KDM4E (lysine demethylase 4E): biochemical pActivity 4.5
- LYPLA1 (lysophospholipase 1): biochemical pActivity 4.87
- LYPLA2 (lysophospholipase 2): biochemical pActivity 4.95
- MGLL (monoglyceride lipase): biochemical pActivity 4.0
- RORC (RAR related orphan receptor C): biochemical pActivity 8.15
- TDP1 (tyrosyl-DNA phosphodiesterase 1): biochemical pActivity 4.25

Compound: Benzofuran-2-boronic acid
